Organism: Xenopus laevis
Source: Gene Ontology annotations
Aspect: biological process
Evidence codes: ISS sequence or structural similarity

Genes annotated directly (1):
- pax8.L (paired box 8 L homeolog): acts upstream of or within, ISS

GO term: metanephric nephron tubule development
The progression of a metanephric nephron tubule over time, from its initial formation to the mature structure. A metanephric nephron tubule is an epithelial tube that is part of the metanephric nephron, the functional part of the metanephros.
Identifier: GO:0072234
Parent terms: is a nephron tubule development; is a metanephric tubule development; is a metanephric nephron epithelium development
